GRK1 (G protein-coupled receptor kinase 1)
Homo sapiens, KEA3, The Kinase Library library

Content: substrates predicted from peptide-array kinase motifs

Predicted substrates (703):
AATF, ABT1, ACACB, ACBD5, ACE, ACIN1, ACTR6, ADGRL2, ADISSP, ADNP, AHNAK, AIF1, AKAP1, AKAP11, AKAP12, AKAP13, AKAP17A, AKAP8, AKAP9, ALKBH5, ALMS1, ANK2, ANK3, ANKHD1, ANKS1A,
ANLN, ANTXR1, ANXA5, AP3B2, AP3D1, APPL1, AREL1, ARFGEF1, ARFIP1, ARHGAP29, ARHGEF12, ARHGEF17, ARHGEF2, ARID3A, ARID4A, ARID4B, ATAD3A, ATF7IP, ATG2B, ATG4B, ATG4C, ATN1, ATOSB, ATP1A1, ATP6V0A2,
ATXN2L, ATXN7, AXIN1, BABAM1, BAZ1B, BAZ2A, BCL10, BCL6, BICD2, BIVM-ERCC5, BLTP1, BLZF1, BOD1L1, BRCA1, BRD2, BRD3, BRD4, BRF1, BRMS1, BRPF1, BRWD1, BTAF1, BZW1, BZW2, C2CD3,
CA9, CACNA1S, CALCA, CALR, CAMSAP2, CAMSAP3, CARMIL1, CASKIN2, CBX1, CBX5, CCAR1, CCDC149, CCDC8, CCDC97, CDC25B, CDC42EP1, CDCA7L, CDCP1, CEBPZ, CENPC, CENPF, CEP120, CEP72, CERS2, CERS5,
CFAP410, CHAF1A, CHD2, CHD3, CHD7, CHD8, CHD9, CHERP, CHGB, CHL1, CHMP3, CIC, CLGN, CLK3, CLPX, CNR2, CPSF3, CRACDL, CRAMP1, CREB1, CRY1, CST3, CSTF3, CTDP1, CTNNA1,
CTNND1, CWF19L2, CXXC1, DCAF11, DCLK1, DDX10, DDX27, DDX41, DDX46, DDX50, DDX54, DEAF1, DEK, DGKH, DGUOK, DHX29, DIABLO, DIDO1, DNAJB6, DNAJC17, DNAJC2, DNTTIP2, DOT1L, DYNC1LI2, DYNC2I1,
DYSF, DZIP1, E4F1, EAPP, ECM2, EEF1AKMT3, EEF1B2, EEPD1, EFTUD2, EGLN1, EIF1AD, EIF2AK3, EIF2AK4, EIF2B5, EIF2S2, EIF3C, EIF3CL, EIF3D, EIF4B, EIF4G2, EIF4G3, EIF5B, ELOA, EPC1, ERCC5,
ERCC6, ERCC6L2, ERH, ERI1, ERO1A, ESF1, ETS2, EVI5, FAF2, FAM13A, FAM13B, FAM161A, FAM177A1, FAM193A, FAM219B, FANCM, FASN, FBLN2, FBP2, FBXW7, FBXW9, FCER2, FGA, FHIP1B, FLCN,
FLNB, FLNC, FLT3, FLYWCH1, FLYWCH2, FOXN3, FRMD3, FRS2, FTO, FTSJ3, FURIN, FXR2, FYB1, G3BP1, G3BP2, GAK, GBF1, GCFC2, GCH1, GCOM1, GIT2, GOLGA4, GPALPP1, GPATCH8, GPRASP2,
GRAMD2B, GRWD1, GSE1, GTF2A1, GTF2F1, GTF3C4, GTPBP4, GYPA, GYS1, HASPIN, HAUS7, HDAC1, HDAC2, HDAC4, HDAC6, HDGFL2, HIGD1A, HIRIP3, HIVEP1, HMGN3, HMGXB4, HNF1A, HNF1B, HP1BP3, HRC,
HS1BP3, HSP90AA1, HSP90AB1, HTATSF1, HUWE1, IDH3B, IFI16, IFI6, IGF2R, IGFBP3, IGFBP5, IKBKE, INO80, IPO5, IQGAP2, IRAG1, IRS4, IRX2, IRX3, IRX5, ITGB4, IWS1, JCAD, JMY, JRKL,
KAT6A, KDM1A, KDM2B, KDM4C, KHSRP, KIAA1549, KIF13A, KLC2, KLHDC4, KMT2A, KMT2B, KMT2C, KMT2D, KRI1, KSR1, LAD1, LAPTM5, LARP4, LAT2, LATS1, LCP2, LEMD3, LEO1, LIG1, LIN37,
LIPE, LOC102724159, LRATD2, LRBA, LRP6, LRRC66, LRRFIP1, LTV1, LUC7L2, LURAP1, LYST, LZTS2, MACC1, MAGEC1, MAGED4, MAGED4B, MAP1A, MAP1B, MAP4, MARCHF7, MARCKSL1, MAST2, MAST4, MBD1, MCM3,
MCRS1, MDC1, MDN1, MED12, MED14, MEF2A, MEN1, MFAP1, MGRN1, MIA3, MICAL1, MIDEAS, MIER1, MIER3, MIS18BP1, MISP, MKI67, MLPH, MOSPD2, MRE11, MRTO4, MSH6, MTFR1L, MTSS1, MUC5AC,
MUCL3, MYBBP1A, MYBL1, MYLK, MYO18A, MYOM1, N4BP2, NACA, NACA2, NAP1L4, NASP, NBEAL1, NCOR2, NDE1, NDN, NEFL, NEK1, NEK2, NELFE, NEMF, NES, NEXN, NFATC1, NFATC3, NFKBIL1,
NFXL1, NIBAN1, NIPBL, NOB1, NOL12, NOL8, NOLC1, NOM1, NOTCH2, NPHP1, NPM1, NPM3, NR3C2, NRBP2, NSD1, NSD2, NSMCE4A, NUCKS1, NUCLEOLIN, NUMA1, NUP42, NUP98, NXF1, OGFR, OSBPL10,
OSBPL8, OTUD5, OVOL2, PA2G4, PACS1, PAF1, PAK1, PAK3, PALM2AKAP2, PAM, PAPOLA, PAWR, PAXBP1, PCDH7, PCF11, PCGF6, PCM1, PCMTD1, PCNP, PCYT1A, PDAP1, PDCD11, PDS5B, PELO, PGRMC1,
PGRMC2, PHC3, PHF14, PHF2, PHF8, PIEZO2, PIK3R5, PIP5K1B, PIP5K1C, PKD2, PLEKHA6, PLEKHG1, PLEKHG6, PNN, POGZ, POLE3, POLR1A, POLR1G, POLR2M, POLR3E, POLR3GL, PPIP5K2, PPP1R15B, PPP1R1B, PRAG1,
PRCC, PRDM2, PRDM4, PRKAR1B, PRKAR2A, PRKAR2B, PRKCB, PRKDC, PROSER2, PRP4K, PRPF3, PRPF38A, PRR12, PRUNE1, PSME3, PTBP1, PTPN11, PTPN12, PURB, PUS7, PWP2, RABL6, RAD9A, RANBP2, RANBP3,
RAPGEF6, RASEF, RBBP6, RBM12B, RBM17, RBM25, RBM33, RBM8A, RBMY1A1, RBMY1B, RBMY1C, RBMY1D, RBMY1E, RBMY1F, RBMY1J, RCOR1, RELA, RERE, RFC1, RFX3, RFX5, RGPD3, RGPD4, RGPD5, RGPD6,
RGPD8, RIC8A, RIC8B, RIF1, RILP, RIOK2, RIOK3, RIPK1, RMDN3, RNF113A, RNF168, RPL22L1, RPL5, RPLP0, RPP30, RPP38, RRP8, RSPH1, RSRC2, RTF1, RTL1, RTN2, SACK1G, SAMD11, SAMD15,
SARNP, SART1, SASH1, SATB2, SBF2, SCAF1, SCNM1, SCRIB, SDAD1, SEC63, SENP6, SEPTIN4, SEPTIN6, SETD1B, SETD2, SF3A3, SF3B2, SGK3, SH2B1, SHANK3, SHB, SHOX, SHPRH, SIGIRR, SIK2,
SLC1A4, SLC45A4, SLC4A1AP, SLC4A2, SLC6A15, SLC9A7, SLC9A8, SLTM, SLU7, SMARCA4, SMARCAD1, SMARCC1, SMC4, SMIM13, SND1, SNN, SNRNP70, SNX15, SNX6, SORBS1, SPAG1, SPINDOC, SPTBN1, SRCAP, SSH1,
SSRP1, ST13, STAT2, STC2, STIL, STIM1, STIMATE, STIMATE-MUSTN1, STK26, STK3, STK33, STK4, STRN, STRN4, STT3B, STX17, STX4, SUDS3, SUZ12, SYNE1, SYNE2, SYNM, SYNPO2, SZT2, TADA3,
TAF4, TAOK3, TATDN2, TAX1BP1, TBC1D30, TBC1D9, TCEAL2, TCEAL3, TCEAL4, TCOF1, TDRD3, TEX2, TG, THOC5, TJP1, TMEM132D, TMEM179B, TMEM237, TMEM51, TMPO, TMX1, TMX4, TNFAIP1, TNPO2, TNRC6B,
TNS3, TOP2B, TP53BP1, TRIM44, TRIP11, TRIP12, TSHZ3, TTC1, TTN, TUBB3, TYSND1, U2SURP, UBE2O, UBE2Q1, UBTF, UPF1, USO1, USP16, USP20, USP34, USP42, USP47, USP6NL, USP7, UTP14A,
UTP18, UVSSA, VAT1L, VCAN, VHL, VPS13D, WAC, WAPL, WASF2, WASHC2A, WASHC2C, WBP11, WDR3, WDR43, WDR44, WDR75, WNK2, WRAP53, WWC2, XIRP2, XPC, XPO4, XRCC1, YAP1, YARS1,
YLPM1, YTHDC2, ZBTB18, ZC3H11A, ZC3H11B, ZC3H13, ZC3H14, ZC3H4, ZC3H8, ZCCHC2, ZCRB1, ZDBF2, ZEB1, ZMYM3, ZNF184, ZNF185, ZNF219, ZNF24, ZNF276, ZNF316, ZNF384, ZNF579, ZNF638, ZNF644, ZNF646,
ZNF777, ZRANB2, ZZZ3
